Organism: Caenorhabditis elegans
Source: WormEnrichr library GO Biological Process GeneRIF Predicted zscore
Set type: genes predicted for the term from their co-expression with genes already linked to it

Genes (200):
abi-1, acly-2, acs-13, acs-4, ani-1, apx-1, athp-1, B0432.8, bath-40, C01F1.6, C06A1.4, C14B1.7, C27D9.1, C50B6.3, C50E3.5, C50F2.2, cbd-1, cdc-48.1, cdt-2, ced-3, cey-2, cey-3, cgh-1, chin-1, chs-1,
cpar-1, cpb-3, cpg-1, cpg-2, cpg-3, cye-1, cyp-31A2, cyp-31A3, cyp-31A5, D1044.6, dagl-2, daz-1, deps-1, dgtr-1, dna-2, dro-1, duo-1, ect-2, egg-1, egg-2, egg-3, egg-6, elli-1, exo-3, F13B12.6,
F19B10.5, F26F2.7, F31F6.1, F31F6.2, F31F6.3, F33E11.3, F43D2.2, F45F2.10, F53F8.5, F54E12.2, F56C9.6, gfat-1, gfat-2, gla-3, gld-1, gld-3, gld-4, gldi-5, gln-5, glp-1, gsox-1, gtbp-1, gyg-2, H04D03.2, haps-1,
hcp-1, hpo-40, hrde-1, hrpk-1, icp-1, ife-3, ifet-1, ima-1, ima-2, imb-3, inpp-4B, K05C4.4, K09D9.12, K09E3.7, K11H3.4, K11H3.8, K12D12.5, kca-1, kin-4, klc-1, let-711, lex-1, lin-36, lin-41, lotr-1,
M106.2, maph-1.2, marc-3, mcm-2, memi-1, memi-2, memi-3, mex-1, mex-5, mip-1, mip-2, mre-11, mrp-4, msh-6, mut-7, nefr-1, nemp-1, nos-1, nos-3, npp-14, npp-7, npp-9, ntl-2.2, oma-2, oops-1,
par-3, parp-1, perm-1, pgap-1, plk-1, plk-3, pod-1, pold-1, pqn-59, ptc-1, puf-10, puf-11, puf-3, puf-5, puf-8, pup-2, R04D3.3, R10E4.11, R10H10.7, R119.1, rbm-26, rcor-1, rga-3, rme-2, rnp-8,
rskn-1, samp-1, scc-1, sel-5, sep-1, slmp-1, snpc-1.2, sqv-1, sqv-5, sumv-1, sun-1, T01C3.3, T07C4.3, T10C6.7, T19B4.5, T23H2.3, T24D1.3, tbc-20, tbcd-1, tcc-1, tim-1, tpxl-1, ubxn-3, ubxn-6, usip-1,
usp-4, vbh-1, W04A8.6, W06B4.1, wago-1, wago-4, wdr-5.3, wee-1.3, xnd-1, xpf-1, Y102A5C.5, Y41D4B.4, Y43E12A.3, Y48G1BL.5, Y48G1C.8, Y53C12A.11, Y56A3A.16, Y57A10A.31, Y59A8B.21, Y65A5A.2, Y75B12B.1, ZK637.6, ztf-20, zwl-1, zyg-9

Set: mRNA cleavage (GO:0006379)
